regulation of interferon-beta production
Rattus norvegicus, Gene Ontology annotations

Any process that modulates the frequency, rate, or extent of interferon-beta production.

Identifier: GO:0032648
Synonyms: regulation of IFN-beta production
Parent terms: is a regulation of type I interferon production
Regulates: regulates interferon-beta production
Child terms with annotated genes: negative regulation of interferon-beta production (17); positive regulation of interferon-beta production (49)
Aspect: biological process
Evidence codes: IEA electronic annotation; ISO sequence orthology

Genes annotated directly (3):
- Rnf216 (ring finger protein 216): involved in, ISO
- Tirap (TIR domain containing adaptor protein): involved in, ISO
- Traf3 (Tnf receptor-associated factor 3): involved in, IEA; ISO

Further genes annotated to more specific terms (66):
Arrdc4 Atg9a Cactin Crebbp Ddx3x Dhx35 Dhx9 Hmgb1 Hmgb2 Hmgb2l1 Hmgb2l2 Hsp90aa1 Ifih1 Ifnar1 Ift54 Irf1 Irf3 Irf5 Irf7 Isg15 Mavs Mir26b Morc3 Nlrc3 Nlrx1
Nmi Oas1a Oas2 Oas3 Pbld1 Polr3a Polr3b Polr3c Polr3d Polr3f Polr3g Ppm1b Ptpn11 Ptpn22 Ptprs Pycard Rel Relb Rhot1 Rig1 Riok3 Rnf135 Sirpa Sting1 Tbk1
Ticam1 Tlr2 Tlr3 Tlr4 Tlr7 Tlr8 Tlr9 Tomm70 Tradd Traf3ip3 Traip Trim56 Trim65 Yy1 Zbtb20 Zc3hav1
